regulation of DNA stability
Mus musculus, Gene Ontology annotations

Any process that modulates the stability of DNA.

Identifier: GO:0097752
Parent terms: is a regulation of biological quality
Aspect: biological process
Evidence codes: IDA direct assay; IEA electronic annotation; ISO sequence orthology; ISS sequence or structural similarity

Genes annotated directly (4):
- Ddi1 (DNA-damage inducible 1): involved in, ISS; IEA; ISO
- Ddi2 (DNA-damage inducible protein 2): involved in, ISS; IEA; ISO
- Ddias (DNA damage-induced apoptosis suppressor): involved in, ISO
- Rtf2 (replication termination factor 2): involved in, ISS; IEA; ISO

Complexes and other annotated entities (1):
- Caspase-2 complex: involved in, IDA PMID:22498700
